SNCAIP (Homo sapiens): relations recorded in curated interaction databases

SNCAIP interacts with AGXT (IntAct/HPRD) [PMID 16169070]; ARIH1 (BioGRID) [PMID 21590270]; C11orf58 (IntAct/BioGRID) [PMID 21900206]; CDC5L (IntAct) [PMID 31413325]; CSNK2A1 (BioGRID) [PMID 14645218]; CSNK2B (BIND) [PMID 14645218]; FHL2 (BioGRID) [PMID 33961781]; GET4 (IntAct/BioGRID/HPRD) [PMID 16169070]; GSK3B (BioGRID/HPRD) [PMID 16174773]; HDAC6 (IntAct) [PMID 23284848]; HERPUD1 (BioGRID) [PMID 20604806]; KALRN (IntAct/BioGRID) [PMID 23284848]; KIAA0930 (BioGRID) [PMID 33961781]; NUB1 (BioGRID) [PMID 16877356, 17549501]; NUDT21 (IntAct/BioGRID) [PMID 21900206]; PIN1 (BioGRID) [PMID 16365047]; PINK1 (BioGRID) [PMID 15894486]; PPHLN1 (IntAct/BioGRID) [PMID 19730898]; PPP1CA (IntAct/BioGRID) [PMID 22321011, 24902662]; PPP1CC (IntAct/BioGRID) [PMID 24902662, 26186194, 28514442, 33961781]; PRKN (BIND/IntAct/BioGRID) [PMID 11590439, 15105460, 15603737, 15894486, 15944382, 16049031 and 4 more]; PSMC4 (BioGRID) [PMID 17327361]; PTN (IntAct/BioGRID/HPRD) [PMID 16169070]; RNF19A (BioGRID/HPRD) [PMID 12750386]; RNF41 (BioGRID) [PMID 33961781].
SNCAIP interacts with RPS27A (HPRD) [PMID 15105460]; SEPTIN4 (HPRD) [PMID 12695511]; SH2D3C (BioGRID/HPRD) [PMID 16169070]; SIAH1 (BioGRID/HPRD) [PMID 14506261, 15064394]; SIAH2 (BioGRID) [PMID 16174773]; SNCA (BIND/IntAct/DIP/BioGRID/HPRD) [PMID 10319874, 11331421, 11742726, 12044636, 14645218, 15894486 and 5 more]; SNCB (IntAct) [PMID 10319874]; TLE5 (IntAct/HPRD) [PMID 16169070]; TTC28 (BioGRID) [PMID 33961781]; UBA52 (HPRD) [PMID 15105460]; UBB (BIND/HPRD) [PMID 15105460]; UBC (HPRD) [PMID 15105460]; YWHAH (BioGRID) [PMID 16096643].
SNCAIP is in a complex with FIG4 (CORUM) [PMID 26405034]; PIKFYVE (CORUM) [PMID 26405034].